Organism: Homo sapiens
Source: Enrichr library Rare Diseases AutoRIF ARCHS4 Predictions
Set type: genes associated with a disease
Resource: https://amp.pharm.mssm.edu/geneshot/

Genes (199):
ADAM12 ADAMTS1 ADGRA2 ADGRL2 ADM AFAP1 AFDN AFF4 AGAP1 ALPK2 AMOTL1 ANKRD50 ARHGAP21 ARHGAP35 ARHGEF12 ATRN BMP1 BMPR2 CALU CAMSAP2 CCDC80 CD276 CDC42BPB CDH11 CEMIP2
CEP170 CKAP4 CLASP1 CLASP2 CLIC4 CLMP COBLL1 COL16A1 COL5A1 COL5A2 CRIM1 CSH1 CSH2 CSHL1 CTIF CTNNA1 CTTNBP2NL CYP19A1 DCHS1 DCTN1 DLG5 DNAJB5 DOCK1 DST DYNC1H1
EFEMP2 EHBP1 EVC EXOC6B FAT4 FBN1 FERMT2 FHOD3 FKBP10 FKBP9 FMNL2 FN1 FNBP1L FNDC3A FNDC3B FRMD6 FSTL1 GH2 GLG1 GPR78 HDLBP HECTD1 HEG1 HSD3B1 HTRA1
ISM2 JCAD KALRN KIF1B KIRREL1 KISS1 KLC1 LAMA2 LAMA4 LAMB1 LAMB2 LAMC1 LIFR LOX LRP1 LRP6 MACF1 MAGED1 MAP4 MAP4K4 MEGF8 MPDZ MPZL1 MRC2 MTCL1
MXRA7 MYH10 MYOCD NAV2 NCKAP1 NDST1 NECTIN3 NF1 NID1 NID2 NREP NRP1 NRP2 NUAK1 OSMR PAFAH1B1 PAGE4 PALLD PALM2AKAP2 PAPPA PAPPA2 PARVA PCDH7 PDE4DIP PDGFRA
PGAP1 PHLDB1 PLOD2 PLXNA1 PPFIBP1 PSG1 PSG11 PSG3 PSG4 PSG5 PSG6 PSG7 PSG8 PSG9 PTK7 PTPN13 PTPN14 PTPRG PTPRK PTPRM PTPRS PXDC1 PXDN RAI14 RAPH1
RASA1 RASAL2 RASSF8 RBFOX2 RECK RELN RHOBTB1 ROBO1 RUSC2 SAMD4A SASH1 SEC23A SEPTIN10 SERINC1 SERPINH1 SGCB SH3PXD2A SH3PXD2B SH3TC2 SLC12A4 SLC38A2 SLIT3 SNX33 SPAG9 SPTAN1
SPTBN1 SPTLC3 STARD13 SVEP1 TACC2 TAOK1 TEAD1 TENM3 TFPI2 TIMP2 TJP1 TNKS TNPO1 TRIO TRPV6 TSPAN9 TUSC3 VGLL3 WDFY3 WWC2 YAP1 ZFAT ZFYVE9 ZNF704

Gene set: Fraser like syndrome
